# hypoplastic left heart syndrome

Organism: Rattus norvegicus
Source: Alliance of Genome Resources disease annotations
Evidence codes: IEA electronic annotation

A congenital heart disease characterized by abnormal development of the left-sided structures of the heart.

Associated genes (9):
- Chchd6 (coiled-coil-helix-coiled-coil-helix domain containing 6): implicated via orthology, IEA based on Chchd3 (Dme)
- Foxp1 (forkhead box P1): marker via orthology, IEA based on FOXP1 (Hsa)
- Chchd3 (coiled-coil-helix-coiled-coil-helix domain containing 3): implicated via orthology, IEA based on Chchd3 (Dme)
- Myh7 (myosin heavy chain 7): implicated via orthology, IEA based on MYH7 (Hsa)
- Rbfox2 (RNA binding fox-1 homolog 2): marker via orthology, IEA based on RBFOX2 (Hsa)
- Gja1 (gap junction protein, alpha 1): implicated via orthology, IEA based on GJA1 (Hsa)
- Sap130 (Sin3A associated protein 130): implicated via orthology, IEA based on Sap130 (Mmu)
- Hand1 (heart and neural crest derivatives expressed 1): implicated via orthology, IEA based on Hand1 (Mmu)
- Nkx2-5 (NK2 homeobox 5): implicated via orthology, IEA based on NKX2-5 (Hsa), Nkx2-5 (Mmu)

Identifier: DOID:9955
Synonyms: HLHS; left heart hypoplasia syndrome
Parent terms: is a congenital heart disease; is a syndrome
